# AGCCAUC

Organism: Mus musculus
Source: miEAA, miRBase Seed family mature

microRNAs (1):
- mmu-miR-7667-5p
